Organism: Gallus gallus
Source: Gene Ontology annotations
Aspect: molecular function
Evidence codes: IBA biological aspect of ancestor; IEA electronic annotation

Genes annotated directly (5):
- PRELID3A (PRELI domain containing 3A): enables, IBA
- PRELID3B (PRELI domain containing 3B): enables, IBA
- TRIAP1 (TP53 regulated inhibitor of apoptosis 1): contributes to, IEA
- PRELID1 (PRELI domain containing 1): contributes to, IEA | enables, IBA
- PLTP (phospholipid transfer protein): enables, IBA; IEA

GO term: phosphatidic acid transfer activity
Removes a phosphatidic acid from a membrane or a monolayer lipid particle, transports it through the aqueous phase while protected in a hydrophobic pocket, and brings it to an acceptor membrane or lipid particle. Phosphatidic acid refers to a glycophospholipids with, in general, a saturated fatty acid bonded to carbon-1, an unsaturated fatty acid bonded to carbon-2, and a phosphate group bonded to carbon-3.
Identifier: GO:1990050
Synonyms: intermembrane PA transfer activity; phosphatidic acid carrier activity
Parent terms: is a phospholipid transfer activity
